Organism: Mus musculus
Source: RegNetwork

Targets (1118):
mmu-miR-122-3p, Ppard, mmu-miR-486-5p, mmu-miR-3059-5p, Phtf1, Rnf44, C1qtnf5, 4933408J17Rik, Nr4a2, Tbcel, mmu-miR-96-5p, mmu-miR-151-3p, Gm11944, Frmd4a, Zswim2, Aplp1, Fam110a, Zpbp, Fam135b, mmu-miR-505-3p, Six6, Adprs, Ufsp2, Pmfbp1, Jmjd1c,
mmu-miR-487b-3p, Lrfn1, Csnk1g2, mmu-miR-125b-1-3p, Mir759, 2010204K13Rik, mmu-miR-193b-5p, Stx18, Acss2os, 1110015O18Rik, Glrx5, Sf3a1, Yipf5, Asb4, Rpl3l, mmu-miR-674-3p, Lrrc41, Cacng4, Hcn1, Spef1l, Mir707, Mir5124a, Muc1, Rom1, mmu-miR-149-5p,
BC048562, Ccar1, Copz2, Chlsn, Tcea2, Lrguk, Fam107a, mmu-miR-7a-2-3p, Ubxn6, Zfp24, Orai3, Cep290, Rpl35a, Cfap276, Map3k14, Dusp3, Mir1904, Liat1, Myo1c, mmu-miR-1930-5p, Cebpz, Morf4l2, Rptor, Arsg, Erv3,
Mir298, mmu-miR-680, Atp1a3, Mir760, Kdm6a, Vegfa, Il5ra, mmu-miR-669a-3p, mmu-miR-203-5p, Atp1a4, mmu-miR-684, Gm15417, mmu-miR-183-3p, Dagla, Brwd3, Ptgs1, AI467606, Ttc16, mmu-miR-152-3p, Kat2a, Zfp607b, Ehd1, Gm5089, Mir28c, mmu-miR-5617-5p,
Phkg2, Nucb2, Tasp1, Gm3230, Fbxo36, Mir5130, Spns2, Mir3964, Safb, mmu-miR-96-3p, Sec13, Edc4, mmu-miR-29a-5p, mmu-miR-147-3p, 4930567H12Rik, Pcp4l1, mmu-miR-3096a-5p, Kdm3a, Usp35, Sertad4b, mmu-miR-16-5p, mmu-miR-376c-3p, Mir6386, Ppp5c, Olfm1,
Cfap20dc, Wiz, Inka2, mmu-miR-138-5p, Gpatch2, Cds1, Mir96, Tbc1d25, Dcst1, Mir296, Gtf2ird2, Mief1, Gatb, Pcdha4b, mmu-miR-421-5p, mmu-miR-147-5p, Trerf1, mmu-miR-654-5p, Retn, Spmip8, Mir1932, Gm1720, Coq8b, mmu-miR-1930-3p, Lgmn,
Ush1g, 4930568G15Rik, mmu-miR-541-3p, Doc2a, Ahnak, 1700034P13Rik, Cfap263, Pigs, Mir1938, Cyth2, mmu-miR-135a-1-3p, Nkx2-1, mmu-miR-302a-3p, Golga5, Lonrf3, Mir3961, Pitx2, Tm9sf1, Josd2, H2-DMa, Cyp1b1, Arrdc4, mmu-miR-107-5p, 4930562C15Rik, Apoo-ps,
Pak6, mmu-miR-467a-5p, Ptch2, Mir684-1, Oscp1, mmu-miR-138-2-3p, 1700064M15Rik, Drc3, Pyy, mmu-miR-30c-2-3p, Kirrel2, Mir3967, Pla2g4d, mmu-miR-182-5p, Cimip1, mmu-miR-361-3p, Trim2, Prr7, P3h3, mmu-miR-1955-3p, Prrt2, Pes1, Inpp5d, Gsk3a, Klhl9,
Gm136, 2810408I11Rik, Spice1, mmu-miR-5132-5p, Zfhx2os, Zc3h12b, mmu-miR-3102-5p, Crip2, Mir6336, Pbdc1, Mir6409, Traf4, Efna5, Dio3os, Tecpr2, mmu-miR-5620-5p, Strn4, Ppm1h, Hoxa11, mmu-miR-491-3p, Lfng, Intu, Prkaca, Ube2b, Iqcf6,
Nr2f2, mmu-miR-296-5p, Ccdc78, mmu-miR-6418-3p, mmu-miR-466e-3p, mmu-miR-196b-3p, Antxrl, Sptan1, E230029C05Rik, Emx2os, Klk10, mmu-miR-878-3p, mmu-miR-150-3p, mmu-miR-149-3p, Pan3, mmu-miR-208b-5p, Nkx2-3, Dnah9, Six1, 9430041J12Rik, En2, BC096441, mmu-miR-29b-1-5p, mmu-miR-496a-5p, Baiap3,
Hcar2, Dph1, mmu-miR-1224-5p, Dync2li1, mmu-miR-3099-3p, U2af2, Golm2, Snord111, P2rx6, mmu-miR-466b-3p, Rps6ka5, Scn2b, Ddit4l, Cimip2c, Mir1953, Slc44a4, Cdk5, Thbs3, Rnf25, Snhg18, Gsg1, Mir691, L3mbtl2, Spred3, Ubxn11,
Mindy4, Brat1, 1810019D21Rik, Gnai3, Grin2d, Sptbn4, Myt1, Ubl5, Tex52, Stk32c, AI464131, Med29, Snord57, Pea15a, A330048O09Rik, Entrep1, Map6, Ubb, Trit1, Hsdl1, Plin5, Doc2g, Mrpl47, Ankzf1, Sfr1,
Pex11a, Mier1, mmu-miR-302c-3p, Lix1, Zfp536, Cln3, Trip4, Ebna1bp2, mmu-miR-132-3p, Nudc, mmu-miR-1948-3p, Mib2, Taar4, Sfn, Zfp202, Dipk2a, mmu-miR-344e-3p, Rnase13, Pabir2, Cand1, mmu-miR-331-3p, Fat2, Rab1b, mmu-miR-219-2-3p, mmu-miR-760-3p,
Naa20, 2810408A11Rik, Dnajc7, Snora64, Syt13, Zfp653, Ddx17, mmu-miR-107-3p, Plxnd1, Whrn, Pinlyp, Pacrg, Lrrc49, Tafa5, Sema4a, Ddit3, Usp43, Qtrt1, Mir6390, Slc68a1, 4921504E06Rik, Asf1a, Ubxn2b, Cplane2, Oprl1,
Nphs1, Nherf4, Lim2, Mkln1os, Slc22a5, Nim1k, mmu-miR-1298-3p, Dusp6, Prdm13, Antkmt, mmu-miR-216a-5p, mmu-miR-377-5p, Slc8a3, 2810408M09Rik, Pim2, Pcdhb1, Pick1, mmu-miR-132-5p, Ggnbp2, mmu-miR-340-5p, mmu-miR-124-5p, Wfdc6a, Ntf3, mmu-miR-3096a-3p, Rad9a,
Dzip1, Itpka, Pmp2, Bpifa3, Pitpnm1, Pdzd4, Gm1587, Epha3, Mir467h, Gm10389, Actl11, Pcna, Gpr19, 9530068E07Rik, Necab1, Lsm6, Syt10, mmu-miR-361-5p, Bad, Ndufb11, Nfe2l1, Cpeb2, Tkfc, Dnah7a, Pih1d2,
Grhl1, Pcdhgb1, Rd3, Drc10, Dhx8, mmu-miR-184-3p, Ccdc81, mmu-miR-6418-5p, Agap2, Cav1, Sh3d19, Ssc5d, Spa17, Spag8, D16Ertd519e, Speg, mmu-miR-692, Dner, Rtn4, mmu-miR-138-1-3p, BC055324, Capn3, Coq6, Mir1956, Cebpe,
Mir3083, mmu-miR-487b-5p, Arrdc5, mmu-miR-7a-5p, Insyn2a, Mir3087, Epcip, Mir21c, Mir546, Slitrk5, Ap4m1, Hlx, Aqp11, A930004D18Rik, A730018C14Rik, mmu-miR-465b-5p, Clip2, Tmem95, mmu-miR-300-3p, Bpifc, Pagr1a, 8430423G03Rik, Fnbp1l, Mir3968, Trhde,
mmu-miR-1224-3p, Spag4, Wdr26, Mir1892, Mir6357, Mir6407, 9130019P16Rik, Fam76a, mmu-miR-298-3p, Lysmd1, Ubb-ps, Iqgap2, Ncs1, Cimip6, Ube2h, Cdk2, Slfn5os, Rfc5, Gm833, Igf1, mmu-miR-135a-2-3p, Sec61a2, Mrpl48, AI836003, Rpl36,
Clk3, Foxd3, Fam219a, Syt4, Clcn6, Efhd2, mmu-miR-150-5p, mmu-miR-496a-3p, Tubb2b, Med25, Dr1, Aldh6a1, mmu-miR-331-5p, Sipa1, Grm3, Or6x1, mmu-miR-3074-1-3p, Dbndd1, mmu-miR-374b-5p, Tmem270, Rnf114, Snip1, 1700066O22Rik, Smim41, 4930467K11Rik,
Tgfbr3l, Gemin8, mmu-miR-3095-3p, Prelp, mmu-miR-155-3p, Hoxa9, Kctd17, Sox18, Upk2, Ppt2, Ascl1, Mir6371, Rsph14, mmu-miR-3095-5p, mmu-miR-124-3p, Mir182, 4930571K23Rik, mmu-miR-302a-5p, Sdc1, mmu-miR-673-3p, mmu-miR-466c-5p, Wbscr25, Rcor2, mmu-miR-30e-5p, mmu-miR-3087-5p,
mmu-miR-340-3p, Satb1, Slc38a6, Gm10433, Hoxc11, Dmtn, Trpc4, mmu-miR-675-3p, 4930455B14Rik, B9d2, Ltbp4, Pik3r4, Nqo1, Mdh1b, Spg21, Acot2, Gli1, Hat1, Traf3, 2610028H24Rik, Tenm4, Ssx2ip, mmu-miR-29b-3p, Cep83, Hsph1,
1700121L16Rik, Asb8, Nfe2, Susd6, Gm15941, mmu-miR-3083-3p, Hmgn2, Neurod2, Efhc2, Prmt2ip, Camk2a, P4ha1, Ankrd52, Otof, Sema3b, Hsf1, mmu-miR-504-5p, Sik1, Gtf3c4, mmu-miR-669p-5p, Pltp, Zc3h12a, Asb7, Zfp865, Pcdha4,
Itgb3bp, Odf1, mmu-miR-30e-3p, Hoxc9, Tbc1d22a, Aup1, Cpt1b, Fxyd7, Cfap68, Mir6393, Usp12, Fxyd5, Net1, Gm2721, mmu-miR-367-5p, Kcnj9, Mir6419, Pcdh1, Spata6l, Arl6, mmu-miR-203-3p, 4930419G24Rik, Morn2, Rfx1, Lins1,
Mir6241, Fitm1, Fhip1b, Mir669j, Cdhr3, mmu-miR-216a-3p, Nat14, Tbc1d19, 1700081H04Rik, Fam20a, mmu-miR-381-5p, Foxd2, mmu-miR-122-5p, Tube1, Mir6394, mmu-miR-367-3p, Luc7l3, mmu-miR-1196-5p, Rnf2, mmu-miR-374b-3p, mmu-miR-669a-3-3p, Mir682, Ppib, Krr1, Ankrd34a,
Six3os1, D930020B18Rik, Mir124a-3, Fam181b, Phospho2, 3110039M20Rik, mmu-miR-376b-5p, Prkaa1, Tox3, Bicra, Sun3, Ift43, Tnfsf12, Tmem8b, Ky, Itsn1, Mrps2, Ccdc191, mmu-miR-15b-5p, Eps15, Cxxc1, Kcnv2, Plk2, Nr2f6, Mir2136,
mmu-miR-1948-5p, Btbd17, mmu-miR-15b-3p, Gsc, mmu-miR-7b-5p, Lpcat4, Gnaz, mmu-miR-302b-3p, Snora21, mmu-miR-330-5p, Serf1, mmu-miR-465c-3p, Syt7, mmu-miR-208b-3p, Mir1950, mmu-miR-674-5p, Rapgefl1, Phc1, 4933411K16Rik, Tspoap1, Gdpgp1, mmu-miR-344e-5p, mmu-miR-146b-3p, Myadm, Tm9sf4,
mmu-miR-654-3p, mmu-miR-155-5p, Ccdc34, Wfdc3, Ube3d, mmu-miR-151-5p, Taar3, Cipc, Snord91a, Tnrc18, Fam181a, Dmrt3, Mir3473b, Gm11240, Wdr7, mmu-miR-183-5p, Hspb6, Tbata, Hras, mmu-miR-5625-5p, Arhgap5, Phactr1, mmu-miR-376a-5p, Usp19, Metrn,
mmu-miR-212-3p, Sem1, mmu-miR-298-5p, Glb1l2, Dynll1, Arhgap30, mmu-miR-675-5p, Prss54, Ppp1r17, mmu-miR-1247-5p, Rnf141, mmu-miR-210-3p, mmu-miR-467c-3p, mmu-miR-541-5p, Mir212, Gdf9, Rps2, mmu-miR-3085-3p, Tunar, Ap3m2, Pitx3, Mir1936, Ppp1r42, Kcna5, Ctxn2,
4930529K09Rik, Mir6352, Gm2061, Eif1, Crip1, Psme1, Chst7, Jakmip2, Nek7, mmu-miR-1249-3p, Gm973, Cdk6, Dhx32, Adgrg1, mmu-miR-125b-5p, Hoxa10, Mir5131, mmu-miR-463-3p, Ccnl1, Pdgfa, Brk1, Cfap161, mmu-miR-30c-5p, Mir92b, Patz1,
Ccnb1, mmu-miR-878-5p, Kmt5c, Atp23, Rmi1, Or51r1, Ccn3, Myt1l, Tspan3, mmu-miR-300-5p, Mir5110, mmu-miR-5132-3p, Mir1247, Agpat1, Tekt2, mmu-miR-125b-2-3p, C130026L21Rik, Mapk10, Atp2b4, Klhl38, Plekhb1, mmu-miR-3083-5p, Ogdh, Mir6237, Rgs16,
Cog7, Tmem17, Fkrp, Lrrc23, Mir1900, Gm16853, Sez6l2, Hoatz, Ppp4c, Defb25, Amigo2, 1700054K19Rik, E2f3, Thrb, Lrrc8b, Pdcl2, Mir5125, Rhbg, Lag3, mmu-miR-302b-5p, Schip1, mmu-miR-29a-3p, Dydc2, Ndufs3, Trps1,
Caly, Eml2, Anapc11, mmu-miR-330-3p, mmu-miR-673-5p, Klk11, mmu-miR-16-2-3p, Polr2f, Gm14379, Trpc1, mmu-miR-466b-5p, Dnajc10, mmu-miR-467c-5p, Aopep, Cfap97d2, mmu-miR-879-3p, 4933407L21Rik, Txndc17, Mir669g, Shisa7, Kctd11, mmu-miR-465c-5p, Klhl18, Nlrx1, Agbl4,
Nab2, 1700037C18Rik, Kcnj1, mmu-miR-196b-5p, mmu-miR-154-3p, mmu-miR-466c-3p, Pim3, H13, Ndufa9, Rtl6, Aspdh, mmu-miR-741-3p, Peli1, Stpg3, Ccdc40, Fibcd1, Syt6, Rpl23, mmu-miR-669k-5p, Mir1955, Pth2, Ace, mmu-miR-3572-3p, Ptpn1, Hypk,
Acp4, mmu-miR-302d-5p, D330041H03Rik, Ackr1, Psmf1, Enox1, Ust, Dnaaf6, Pnma8a, Ttc7b, Tmem129, Mir330, mmu-miR-881-5p, Mir183, Lrig1, Npas4, mmu-miR-31-5p, Vma22, AI597479, Myh14, mmu-miR-3572-5p, mmu-miR-491-5p, Dbx2, Slc35a3, mmu-miR-3085-5p,
Mir196b, Nhlrc1, mmu-miR-193b-3p, Elapor1, 4930577N17Rik, Glrx2, Fam167a, Katnal1, Usp29, Rnd2, Zfp574, Stx8, Tppp3, mmu-miR-741-5p, Map7d1, Mir5126, Drd5, Eps8l2, mmu-miR-219-5p, Psmb7, mmu-miR-302d-3p, Cnot12, Cdk2ap2, Prkcg, Helt,
mmu-miR-3075-5p, Tmem67, mmu-miR-152-5p, Mir5122, Cavin4, mmu-miR-467a-3p, Mir6351, mmu-miR-3059-3p, Senp3, Amz1, Ndufaf3, AI846148, Usp31, Six4, Tmem131l, mmu-miR-465b-3p, Tex55, Mir6238, Ywhaq, Mafb, BC048502, Prepl, Tent5c, Cacna1e, Slain2,
mmu-miR-31-3p, Cibar2, mmu-miR-376b-3p, Dnal1, Mir6369, mmu-miR-1196-3p, Pum1, Chrm4, Mir706, Mir132, Psme2, 4833412C05Rik, mmu-miR-669a-5p, Xkrx, Sec14l2, Col1a2, mmu-miR-182-3p, mmu-miR-5620-3p, mmu-miR-302c-5p, mmu-miR-3102-5p.2-5p, Rtp2, Mdga2, Eif4g2, Ech1, mmu-miR-1247-3p,
Mir544, Mir5709, mmu-miR-463-5p, Nova2, mmu-miR-669k-3p, Whr1, Hivep1, Mir135a-2, mmu-miR-5617-3p, Hs6st2, Zc2hc1c, Mapk8ip1, Pla2g2c, mmu-miR-154-5p, Bop1, Sall2, mmu-miR-1249-5p, Cbx5, Slc25a1, mmu-miR-212-5p, Gt(ROSA)26Sor, Zfp184, Ddn, Caps2, mmu-miR-210-5p,
Tmem107, mmu-miR-504-3p, Dnah2, Mir1907, Il18bp, Gm16897, Mapkbp1, Erich2, Pnma1, Efna2, Morn4, Setd4, Ccdc192, Nsmf, Negr1, mmu-miR-669p-3p, Dync2i2, mmu-miR-184-5p, mmu-miR-3075-3p, Mir6350, mmu-miR-3099-5p, Mcam, mmu-miR-381-3p, mmu-miR-466e-5p, Dcaf6,
Srpx, Mapk8, Stoml2, Rtn1, mmu-miR-1957a, BC031361, mmu-miR-376c-5p, mmu-miR-3102-3p, Hrh1, G630093K05Rik, Ptpn5, Fmr1, mmu-miR-3102-3p.2-3p, Raver2, mmu-miR-1298-5p, Skil, Mir5121, mmu-miR-486-3p, Cfap45, Grm5, Ube2a, Prex1, A330102I10Rik, Zfp768, Mir718,
Snx12, mmu-miR-92b-5p, Rnf40, Sgsm2, Pex5, Mir7-2, mmu-miR-135a-5p, Lrrc46, Zbtb40, Fbxl15, Dstn, mmu-miR-3074-5p, Tsnaxip1, Mir6345, Dpagt1, Mir6397, Abhd4, mmu-miR-10a-3p, C030034L19Rik, Cbx8, Yod1, Myoz2, Dok1, Poll, mmu-miR-7b-3p,
Apoo, Dlg1, Rpp38, St13, mmu-miR-1955-5p, Kcnq5, mmu-miR-10a-5p, Gramd1c, Kcnj3, Rsph3b, Ncbp2, Ruvbl1, Slc45a3, Dqx1, Ier5l, mmu-miR-760-5p, Eri3, Hnrnpu, mmu-miR-879-5p, Gm13497, Ptges3l, Foxd1, Tex9, Spmip6, Nlgn2,
BC031353, Six5, mmu-miR-505-5p, 1700021N21Rik, Il1rapl1, Chmp4b, Mir6408, Msrb1, Icam5, Batf3, mmu-miR-881-3p, Ube4b, Rapsn, Zfp407, Sema5b, Gm20611, Loxl1, mmu-miR-92b-3p, 4833428L15Rik, Mir5120, mmu-miR-296-3p, Mir6401, Mir466f-2, AA474331, mmu-miR-376a-3p,
Mir152, Phkg1, Cep112, Ets2, mmu-miR-3087-3p, Zdhhc23, F5, Stmn4, Mir107, Kcnh4, Pdyn, Sdad1, mmu-miR-377-3p, Zbtb18, Btrc, Slc35f1, mmu-miR-146b-5p, Smpd2

Regulator: Rfx1 (regulatory factor X, 1 (influences HLA class II expression))
